Organism: Mus musculus
Source: miEAA, GO Annotations mature

microRNAs (1):
mmu-miR-144-3p

microRNA set: positive regulation of interleukin-1 beta production (GO:0032731)
